# Autism Spectrum Disorder

Organism: Homo sapiens
Source: Comparative Toxicogenomics Database

Marker or mechanism genes (359):
- COMT: PMID 35663546
- JAG1: PMID 35663546
- DNAH11: PMID 35663546
- SLCO1C1: PMID 35663546
- DIPK2B: PMID 21264219, 21283809
- TPST1: PMID 35663546
- PSG6: PMID 35663546
- NOTCH3 (notch receptor 3): PMID 35663546
- SULT2B1: PMID 35663546
- LRRTM3: PMID 20678249
- CYP2C8: PMID 35663546
- MET: PMID 35663546
- IL1RAPL1: PMID 20479760
- CEP41: PMID 21438139
- SCNN1B: PMID 35663546
- MPDZ (multiple PDZ domain crumbs cell polarity complex component): PMID 35663546
- IFT74: PMID 35663546
- NOTUM: PMID 35663546
- AKR1C2: PMID 35663546
- TFRC: PMID 35663546
- USH2A: PMID 31209396
- CHST14: PMID 35663546
- CHST12: PMID 35663546
- TP53I3: PMID 35663546
- GSTM1: PMID 35663546
- SLC2A3: PMID 35663546
- LRRN3: PMID 20678249
- VWF: PMID 35663546
- CYP2C19 (cytochrome P450 family 2 subfamily C member 19): PMID 35663546
- CYP1A1: PMID 35663546
- HSD17B1: PMID 35663546
- ROGDI: PMID 31209396
- MTTP: PMID 35663546
- PON3: PMID 35663546
- ODAD1: PMID 35663546
- UGT1A10: PMID 35663546
- NOTCH2: PMID 35663546
- GPX6: PMID 35663546
- CHD8: PMID 24998929, 28191889, 30670789
- SLC25A20: PMID 35663546
- ADH5: PMID 35663546
- DIO2: PMID 24781735
- FMO4: PMID 35663546
- CYP2B6: PMID 35663546
- PON2: PMID 35663546
- CYP1A2: PMID 35663546
- ADSL: PMID 35663546
- PTGES2: PMID 35663546
- HFE: PMID 20808228
- LAMC3 (laminin subunit gamma 3): PMID 21572417, 28191889
- LOXL1: PMID 35663546
- CHST3: PMID 35663546
- LOXL4: PMID 35663546
- PCDH9 (protocadherin 9): PMID 18252227
- CGB1: PMID 35663546
- PAPPA2: PMID 35663546
- DPYD: PMID 18252227, 20844286
- LGALS13: PMID 35663546
- SNTG2: PMID 20808228
- NRXN1: PMID 18252227
- UGT2B7: PMID 35663546
- FBN2: PMID 35663546
- SUOX (sulfite oxidase): PMID 35663546
- TET1: PMID 25290267
- CA2: PMID 31209396
- NEMF: PMID 28191889
- CYP4B1: PMID 35663546
- DIP2A: PMID 28191889
- CHST5: PMID 35663546
- RAI1: PMID 20981775
- DHRS1: PMID 35663546
- CRYZ: PMID 35663546
- SYN1: PMID 35663546
- CHST6: PMID 35663546
- GAL3ST3: PMID 35663546
- FOXP2: PMID 35663546
- DNMT3A (DNA methyltransferase 3 alpha): PMID 25290267
- CHST11: PMID 35663546
- RYR2: PMID 21151189
- SULT1B1: PMID 35663546
- PTGES3: PMID 35663546
- NOS2: PMID 35663546
- GABRA5: PMID 27231709
- DIO3: PMID 24781735
- GALNS: PMID 35663546
- CBR1 (carbonyl reductase 1): PMID 35663546
- KIF17: PMID 35663546
- SLC6A4 (solute carrier family 6 member 4): PMID 35663546
- CYP4F22: PMID 35663546
- CYP2S1: PMID 35663546
- EN2 (engrailed homeobox 2): PMID 25290267
- DNAH7: PMID 35663546
- TRIM64B: PMID 35663546
- CYP39A1: PMID 35663546
- B3GAT2: PMID 35663546
- GRIN2B: PMID 21572417
- DHCR24: PMID 24781735
- CYP2F1: PMID 35663546
- ABCA2: PMID 35663546
- CHST10: PMID 35663546
- AVPR1A: PMID 20546835
- ALDH1A1: PMID 35663546
- GPR50 (G protein-coupled receptor 50): PMID 20657642
- DIPK2A: PMID 21283809
- CYP27A1: PMID 35663546
- BDNF: PMID 24781735
- CYP27B1: PMID 35663546
- CES3: PMID 35663546
- ALOX15: PMID 35663546
- DLX1: PMID 21302352
- INSR: PMID 35663546
- MIR181B-1: PMID 20868653
- HTRA4: PMID 35663546
- ARSI: PMID 35663546
- DDHD1 (DDHD domain containing 1): PMID 31209396
- DNAI2: PMID 35663546
- TBL1X: PMID 22050706
- ARSK: PMID 35663546
- GAL3ST1: PMID 35663546
- ALDH3A2: PMID 35663546
- ARSG (arylsulfatase G): PMID 35663546
- CP: PMID 35663546
- CIC (capicua transcriptional repressor): PMID 28288114
- SULF2: PMID 35663546
- CDH10: PMID 28191889
- CYP2J2 (cytochrome P450 family 2 subfamily J member 2): PMID 35663546
- PRKCZ (protein kinase C zeta): PMID 35663546
- AOC1: PMID 35663546
- UGT2B11: PMID 35663546
- CES2: PMID 35663546
- NOS3: PMID 35663546
- ADA (adenosine deaminase): PMID 35663546
- CYP4A11: PMID 35663546
- ADRB2: PMID 35663546
- DLG4: PMID 20952458
- SLC16A1: PMID 35663546
- ALDH3B2: PMID 35663546
- HSD3B1 (hydroxy-delta-5-steroid dehydrogenase, 3 beta- and steroid delta-isomerase 1): PMID 35663546
- XAGE3: PMID 35663546
- ADH4: PMID 35663546
- CCDC40: PMID 35663546
- CSH1 (chorionic somatomammotropin hormone 1): PMID 35663546
- HEY1: PMID 20868653
- JARID2: PMID 21308764
- AKR7A2: PMID 35663546
- TPST2: PMID 35663546
- PARD6B: PMID 35663546
- PTCHD1: PMID 18252227, 20844286
- NTSR1: PMID 24781735
- CLDN3: PMID 35663546
- GSTM5: PMID 35663546
- FOLR2: PMID 35663546
- CYP3A7: PMID 35663546
- SLC1A4: PMID 35663546
- CYP2A7: PMID 35663546
- POMT1: PMID 35663546
- ALOX12: PMID 35663546
- CHST13: PMID 35663546
- CYP2D6: PMID 35663546
- IL33R: PMID 35663546
- CYP7A1: PMID 35663546
- GH2: PMID 35663546
- SULT1C3: PMID 35663546
- CIRBP (cold inducible RNA binding protein): PMID 24781735
- MTNR1B: PMID 20657642
- CYP26B1: PMID 35663546
- PSG4: PMID 35663546
- DNAH5 (dynein axonemal heavy chain 5): PMID 35663546
- UGT1A1 (UDP glucuronosyltransferase family 1 member A1): PMID 35663546
- ATP1A3 (ATPase Na+/K+ transporting subunit alpha 3): PMID 35663546
- DNAAF2: PMID 35663546
- ABCG2: PMID 35663546
- CYP24A1 (cytochrome P450 family 24 subfamily A member 1): PMID 35663546
- PSG1: PMID 35663546
- ALOXE3 (arachidonate epidermal lipoxygenase 3): PMID 35663546
- DHRS2: PMID 35663546
- DNMT1: PMID 35663546
- ALDH2: PMID 35663546
- ALDH1A3 (aldehyde dehydrogenase 1 family member A3): PMID 35663546
- ANKRD11: PMID 18252227, 35663546
- CYP11B2: PMID 35663546
- SULT1C2: PMID 35663546
- LOXL2: PMID 35663546
- CYP2U1: PMID 35663546
- SCNN1G: PMID 35663546
- CYP27C1: PMID 35663546
- ALDH5A1: PMID 35663546
- AHR: PMID 35663546
- MTHFR: PMID 35663546
- TSHZ3: PMID 27668656
- PSG7 (pregnancy specific beta-1-glycoprotein 7): PMID 35663546
- ABCB1: PMID 35663546
- SFSWAP: PMID 24781735
- TET3: PMID 25290267
- ALAD: PMID 35663546
- CYP4F8: PMID 35663546
- SLC19A1: PMID 35663546
- ALOX15B: PMID 35663546
- MAGEA8: PMID 35663546
- GSTA2: PMID 35663546
- STS: PMID 35663546
- CHST8: PMID 35663546
- ALDH3A1: PMID 35663546
- AKR1A1: PMID 35663546
- GABRB3 (gamma-aminobutyric acid type A receptor subunit beta3): PMID 22037176
- CCDC39: PMID 35663546
- NOS1: PMID 35663546
- GPX5: PMID 35663546
- NLGN4X: PMID 18252227
- CFTR: PMID 35663546
- PARD3: PMID 35663546
- ARSB: PMID 35663546
- CHD2 (chromodomain helicase DNA binding protein 2): PMID 28191889
- SOX5: PMID 20808228
- ARSH: PMID 35663546
- ACHE: PMID 35663546
- SLCO2A1: PMID 35663546
- TPMT: PMID 35663546
- EPHX1: PMID 35663546
- GPX2 (glutathione peroxidase 2): PMID 35663546
- MTR: PMID 35663546
- ADH6: PMID 35663546
- EBI3: PMID 35663546
- GNGT1: PMID 35663546
- ALDH4A1: PMID 35663546
- SLC22A5: PMID 35663546
- UGT2B10: PMID 35663546
- JAM2 (junctional adhesion molecule 2): PMID 35663546
- TXNRD1: PMID 35663546
- UNC80: PMID 28191889
- SLC25A25: PMID 35663546
- DRD4: PMID 35663546
- TJP2: PMID 35663546
- IQGAP3: PMID 28191889
- UGT1A6: PMID 35663546
- PTGES: PMID 35663546
- PSG9: PMID 35663546
- GSTO1: PMID 35663546
- FLT1: PMID 35663546
- HGF: PMID 35663546
- GSTA3: PMID 35663546
- CYP2C9: PMID 35663546
- CBS: PMID 35663546
- CNTNAP2: PMID 20176116, 21082657, 21572417, 21962519
- NQO2: PMID 35663546
- UGT2A1: PMID 35663546
- SLC16A2 (solute carrier family 16 member 2): PMID 24781735
- GFAP: PMID 35663546
- ARSF: PMID 35663546
- GSTP1: PMID 35663546
- SLC1A1: PMID 31209396, 35663546
- APC: PMID 35663546
- SLC3A2: PMID 35663546
- CYP3A5: PMID 35663546
- UGT2B4: PMID 35663546
- ATP1B2: PMID 35663546
- SLC13A4: PMID 35663546
- LGALS16: PMID 35663546
- CTTNBP2: PMID 28191889
- ATP1A4: PMID 35663546
- DNMT3B: PMID 25290267, 35663546
- CYP11A1 (cytochrome P450 family 11 subfamily A member 1): PMID 35663546
- ALPP: PMID 35663546
- UGT1A8: PMID 35663546
- SLC12A7: PMID 35663546
- SLC2A14: PMID 35663546
- AQP9: PMID 35663546
- CGN: PMID 35663546
- LRP1: PMID 35663546
- FEV: PMID 31209396
- CYP2R1 (cytochrome P450 family 2 subfamily R member 1): PMID 35663546
- EPHX2: PMID 30890645, 35663546
- PAH: PMID 31209396
- BCHE: PMID 35663546
- PRG2: PMID 35663546
- TXNRD2: PMID 35663546
- ABCA8: PMID 35663546
- POMT2: PMID 35663546
- MIR486-1 (microRNA 486-1): PMID 20868653
- CYP4A22 (cytochrome P450 family 4 subfamily A member 22): PMID 35663546
- ALDH6A1: PMID 35663546
- CBR3: PMID 35663546
- ALDH1L1: PMID 35663546
- ADH1B: PMID 35663546
- ADH1A: PMID 35663546
- FOXP1: PMID 21572417
- ABCC3 (ATP binding cassette subfamily C member 3): PMID 35663546
- PTGS1: PMID 35663546
- CYP4X1: PMID 35663546
- SIN3A: PMID 27399968
- NOTCH4: PMID 35663546
- ITPR3: PMID 37047547, 38679149
- GTF2I: PMID 22048961
- RARB: PMID 31209396
- NQO1: PMID 35663546
- MTNR1A: PMID 20657642
- FMO3: PMID 35663546
- ADAMTS18: PMID 35663546
- CYP4F12: PMID 35663546
- DPP10: PMID 18252227
- MIF: PMID 30503813
- CHAT: PMID 35663546
- NRXN2 (neurexin 2): PMID 21424692
- NSUN2: PMID 31209396
- PTGR1: PMID 35663546
- SOX9: PMID 20868653
- AOC2: PMID 35663546
- PTGIS: PMID 35663546
- UPP2: PMID 21151189
- SGF29 (SAGA complex associated factor 29): PMID 35663546
- AKR1B10: PMID 35663546
- CGNL1: PMID 35663546
- GPR32: PMID 35663546
- LGALS14: PMID 35663546
- KIFC1: PMID 35663546
- AKR1C3: PMID 35663546
- CYP4F2: PMID 35663546
- CYP2A13: PMID 35663546
- OXTR: PMID 20832055
- AFDN: PMID 35663546
- NOTCH1: PMID 35663546
- ALOX12B: PMID 35663546
- PAOX: PMID 35663546
- SCNN1A: PMID 35663546
- PROK1: PMID 35663546
- ODAD2: PMID 35663546
- DPP6 (dipeptidyl peptidase like 6): PMID 18252227, 20844286
- FMO1: PMID 35663546
- DNAAF1: PMID 35663546
- JAM3: PMID 35663546
- ARSL: PMID 35663546
- ITGB3: PMID 21254450
- SCN1A: PMID 21572417
- GUSB: PMID 35663546
- AQP4: PMID 35663546
- RSPH4A: PMID 35663546
- CYP19A1: PMID 35663546
- UGT2A3: PMID 35663546
- PSG3: PMID 35663546
- TAC3: PMID 35663546
- AKR7A3: PMID 35663546
- TJP1: PMID 35663546
- SULF1: PMID 35663546
- ALDH3B1 (aldehyde dehydrogenase 3 family member B1): PMID 35663546
- AKR1C4: PMID 35663546
- GSTT2: PMID 35663546
- RELN: PMID 24781735, 28191889
- TJP3: PMID 35663546
- CYP21A2: PMID 35663546
- AOX1 (aldehyde oxidase 1): PMID 35663546
- CYP3A43: PMID 35663546
- NAT2: PMID 35663546
- FMO2 (flavin containing dimethylaniline monoxygenase 2): PMID 35663546
- CHST4: PMID 35663546
- UGT2B15 (UDP glucuronosyltransferase family 2 member B15): PMID 35663546
- DNAI1: PMID 35663546
- SHANK3 (SH3 and multiple ankyrin repeat domains 3): PMID 17173049, 18252227
- VCL: PMID 35663546
- MEF2C: PMID 20412115

Identifier: MESH:D000067877
